Curated Gene Ontology annotations of one organism
Evidence codes: ISS sequence or structural similarity

mitochondrial inner membrane (cellular component, GO:0005743)
- MT-CYB (Cytochrome b): located in, ISS

Organism: Acrantophis dumerili
